# response to bile acid

Organism: Macaca mulatta
Source: Gene Ontology annotations
Aspect: biological process
Evidence codes: IEA electronic annotation

Any process that results in a change in state or activity of a cell or an organism (in terms of movement, secretion, enzyme production, gene expression, etc.) as a result of a bile acid stimulus.

Genes annotated directly (2):
- ALAS1 (5'-aminolevulinate synthase 1): involved in, IEA
- VDR (vitamin D receptor): involved in, IEA

Further genes annotated to more specific terms (4):
- GPBAR1 (G protein-coupled bile acid receptor 1)
- ABCB4 (ATP binding cassette subfamily B member 4)
- NR1H4 (nuclear receptor subfamily 1 group H member 4)
- DGKQ (diacylglycerol kinase theta)

Identifier: GO:1903412
Parent terms: is a response to lipid; is a response to oxygen-containing compound
Child terms with annotated genes: cellular response to bile acid (4)
